# oxidative phosphorylation pathway

Organism: Homo sapiens
Source: Rat Genome Database Pathway Ontology annotations
Evidence codes: IEA electronic annotation

Oxidative phosphorylation is the coupling of the electron transport chain and the ATP biosynthetic pathways. The electron transfer chain generates an electrochemical gradient that drives the phosphorylation of ADP. Under certain circumstances the two may be uncoupled.

Genes annotated directly: IEA from KEGG (118):
- ATP5F1A (ATP synthase F1 subunit alpha)
- ATP6V1A (ATPase H+ transporting V1 subunit A)
- SDHB (succinate dehydrogenase complex iron sulfur subunit B)
- NDUFS1 (NADH:ubiquinone oxidoreductase core subunit S1)
- ATP5MF (ATP synthase membrane subunit f)
- ATP5MG (ATP synthase membrane subunit g)
- ATP5F1E (ATP synthase F1 subunit epsilon)
- PPA2 (inorganic pyrophosphatase 2)
- NDUFS2 (NADH:ubiquinone oxidoreductase core subunit S2)
- NDUFB10 (NADH:ubiquinone oxidoreductase subunit B10)
- ATP5F1B (ATP synthase F1 subunit beta)
- NDUFB1 (NADH:ubiquinone oxidoreductase subunit B1)
- NDUFB2 (NADH:ubiquinone oxidoreductase subunit B2)
- COXFA4L2 (cytochrome c oxidase hypoxia associated subunit FA4L2)
- COX7A2 (cytochrome c oxidase subunit 7A2)
- NDUFS7 (NADH:ubiquinone oxidoreductase core subunit S7)
- ATP4B (ATPase H+/K+ transporting subunit beta)
- NDUFA7 (NADH:ubiquinone oxidoreductase subunit A7)
- NDUFS8 (NADH:ubiquinone oxidoreductase core subunit S8)
- ATP5F1D (ATP synthase F1 subunit delta)
- NDUFA1 (NADH:ubiquinone oxidoreductase subunit A1)
- COX10 (cytochrome c oxidase assembly factor heme A:farnesyltransferase COX10)
- ATP5PF (ATP synthase peripheral stalk subunit F6)
- UQCRB (ubiquinol-cytochrome c reductase binding protein)
- ATP6V0E2 (ATPase H+ transporting V0 subunit e2)
- ATP6V1E2 (ATPase H+ transporting V1 subunit E2)
- COX4I2 (cytochrome c oxidase subunit 4I2)
- SDHA (succinate dehydrogenase complex flavoprotein subunit A)
- COX4I1 (cytochrome c oxidase subunit 4I1)
- NDUFV1 (NADH:ubiquinone oxidoreductase core subunit V1)
- COX5A (cytochrome c oxidase subunit 5A)
- NDUFA3 (NADH:ubiquinone oxidoreductase subunit A3)
- ATP6V1F (ATPase H+ transporting V1 subunit F)
- LHPP (phospholysine phosphohistidine inorganic pyrophosphate phosphatase)
- ATP12A (ATPase H+/K+ transporting non-gastric alpha2 subunit)
- ATP5F1C (ATP synthase F1 subunit gamma)
- ATP4A (ATPase H+/K+ transporting subunit alpha)
- UQCRH (ubiquinol-cytochrome c reductase hinge protein)
- COX7B2 (cytochrome c oxidase subunit 7B2)
- ATP6V0E1 (ATPase H+ transporting V0 subunit e1)
- NDUFV2 (NADH:ubiquinone oxidoreductase core subunit V2)
- NDUFB11 (NADH:ubiquinone oxidoreductase subunit B11)
- PPA1 (inorganic pyrophosphatase 1)
- NDUFB3 (NADH:ubiquinone oxidoreductase subunit B3)
- ATP6V0D2 (ATPase H+ transporting V0 subunit d2)
- SDHD (succinate dehydrogenase complex subunit D)
- ATP5MC3 (ATP synthase membrane subunit c locus 3)
- NDUFS3 (NADH:ubiquinone oxidoreductase core subunit S3)
- ATP6V1B1 (ATPase H+ transporting V1 subunit B1)
- ATP5ME (ATP synthase membrane subunit e)
- ATP5PB (ATP synthase peripheral stalk-membrane subunit b)
- ATP6V0D1 (ATPase H+ transporting V0 subunit d1)
- UQCRFS1 (ubiquinol-cytochrome c reductase, Rieske iron-sulfur polypeptide 1)
- NDUFA9 (NADH:ubiquinone oxidoreductase subunit A9)
- COX8A (cytochrome c oxidase subunit 8A)
- ATP6V1G2 (ATPase H+ transporting V1 subunit G2)
- COX15 (cytochrome c oxidase assembly factor COX15)
- ATP6V0B (ATPase H+ transporting V0 subunit b)
- COX17 (cytochrome c oxidase copper chaperone COX17)
- ATP6V1D (ATPase H+ transporting V1 subunit D)
- UQCRC1 (ubiquinol-cytochrome c reductase core protein 1)
- NDUFA10 (NADH:ubiquinone oxidoreductase subunit A10)
- ATP5PD (ATP synthase peripheral stalk subunit d)
- NDUFB6 (NADH:ubiquinone oxidoreductase subunit B6)
- NDUFB9 (NADH:ubiquinone oxidoreductase subunit B9)
- COX7A2L (cytochrome c oxidase subunit 7A2 like)
- ATP5MC1 (ATP synthase membrane subunit c locus 1)
- NDUFA2 (NADH:ubiquinone oxidoreductase subunit A2)
- ATP5PO (ATP synthase peripheral stalk subunit OSCP)
- ATP6AP1 (ATPase H+ transporting accessory protein 1)
- NDUFB7 (NADH:ubiquinone oxidoreductase subunit B7)
- COX6A1 (cytochrome c oxidase subunit 6A1)
- TCIRG1 (T cell immune regulator 1, ATPase H+ transporting V0 subunit a3)
- NDUFA12 (NADH:ubiquinone oxidoreductase subunit A12)
- NDUFS6 (NADH:ubiquinone oxidoreductase subunit S6)
- NDUFA11 (NADH:ubiquinone oxidoreductase subunit A11)
- ATP6V0A4 (ATPase H+ transporting V0 subunit a4)
- ATP6V1C2 (ATPase H+ transporting V1 subunit C2)
- COX6B1 (cytochrome c oxidase subunit 6B1)
- COX7C (cytochrome c oxidase subunit 7C)
- COX6C (cytochrome c oxidase subunit 6C)
- ATP6V1G1 (ATPase H+ transporting V1 subunit G1)
- ATP6V0C (ATPase H+ transporting V0 subunit c)
- NDUFB5 (NADH:ubiquinone oxidoreductase subunit B5)
- NDUFAB1 (NADH:ubiquinone oxidoreductase subunit AB1)
- ATP6V1E1 (ATPase H+ transporting V1 subunit E1)
- UQCRC2 (ubiquinol-cytochrome c reductase core protein 2)
- UQCRQ (ubiquinol-cytochrome c reductase complex III subunit VII)
- ATP6V0A1 (ATPase H+ transporting V0 subunit a1)
- NDUFA5 (NADH:ubiquinone oxidoreductase subunit A5)
- UQCR11 (ubiquinol-cytochrome c reductase, complex III subunit XI)
- ATP6V1C1 (ATPase H+ transporting V1 subunit C1)
- NDUFS5 (NADH:ubiquinone oxidoreductase subunit S5)
- UQCR10 (ubiquinol-cytochrome c reductase, complex III subunit X)
- COX6B2 (cytochrome c oxidase subunit 6B2)
- ATP6V0A2 (ATPase H+ transporting V0 subunit a2)
- ATP6V1G3 (ATPase H+ transporting V1 subunit G3)
- SDHC (succinate dehydrogenase complex subunit C)
- NDUFV3 (NADH:ubiquinone oxidoreductase subunit V3)
- ATP6V1B2 (ATPase H+ transporting V1 subunit B2)
- NDUFA6 (NADH:ubiquinone oxidoreductase subunit A6)
- NDUFB8 (NADH:ubiquinone oxidoreductase subunit B8)
- COX11 (cytochrome c oxidase copper chaperone COX11)
- COX8C (cytochrome c oxidase subunit 8C)
- NDUFB4 (NADH:ubiquinone oxidoreductase subunit B4)
- ATP5MC2 (ATP synthase membrane subunit c locus 2)
- NDUFA13 (NADH:ubiquinone oxidoreductase subunit A13)
- COXFA4 (cytochrome c oxidase associated subunit FA4)
- ATP6V1H (ATPase H+ transporting V1 subunit H)
- COX5B (cytochrome c oxidase subunit 5B)
- COX7A1 (cytochrome c oxidase subunit 7A1)
- NDUFC2 (NADH:ubiquinone oxidoreductase subunit C2)
- NDUFC1 (NADH:ubiquinone oxidoreductase subunit C1)
- CYC1 (cytochrome c1)
- NDUFA8 (NADH:ubiquinone oxidoreductase subunit A8)
- NDUFS4 (NADH:ubiquinone oxidoreductase subunit S4)
- COX6A2 (cytochrome c oxidase subunit 6A2)
- COX7B (cytochrome c oxidase subunit 7B)

Further genes annotated to more specific terms (8):
CYCS, GAPDH, GPD1, GPD2, MT-ATP6, MT-CO1, SLC25A4, SLC37A4

Identifier: PW:0001059
Parent terms: is a energy metabolic pathway; part of energy homeostasis pathway
Child terms with annotated genes: electron transport chain pathway (22)
